# Cdc73/Paf1 complex

Organism: Rattus norvegicus
Source: Gene Ontology annotations
Aspect: cellular component
Evidence codes: IBA biological aspect of ancestor; IEA electronic annotation; ISO sequence orthology; ISS sequence or structural similarity

A multiprotein complex that associates with RNA polymerase II and general RNA polymerase II transcription factor complexes and may be involved in both transcriptional initiation and elongation. In Saccharomyces the complex contains Paf1p, Cdc73p, Ctr9p, Rtf1p, and Leo1p.

Genes annotated directly (7):
- Ctr9 (CTR9 component of Paf1/RNA polymerase II complex): colocalizes with, IEA | part of, IBA; IEA; ISO
- Rtf1 (Rtf1, Paf1/RNA polymerase II complex component, homolog (S. cerevisiae)): part of, IBA; IEA; ISO
- Pex2 (peroxisomal biogenesis factor 2): part of, IBA; IEA; ISO
- Paf1 (PAF1 component of Paf1/RNA polymerase II complex): part of, IEA; ISS; IBA; ISO
- Leo1 (LEO1 component of Paf1/RNA polymerase II complex): part of, IEA; ISS; IBA; ISO
- Cdc73 (cell division cycle 73): part of, IEA; ISS; IBA; ISO
- Skic8 (SKI8 subunit of superkiller complex): part of, ISS; IBA; IEA; ISO

Identifier: GO:0016593
Synonyms: Paf1 complex; Paf1p complex
Parent terms: is a transcription elongation factor complex; part of RNA polymerase II, holoenzyme
